Transcription factor: MAFA (MAF bZIP transcription factor A)
Species: Homo sapiens
Database: ChEA3 tissue library, heart
Content: genes co-expressed with the factor in samples of this tissue

Co-expressed genes (300):
IDI2 LRRC37A7P ZIC1 FAM184B HOXA7 SPDYE2B ADAM20P1 FAM178B ITIH4 FLRT1 RSPH10B PRR34 HSD17B13 AC130709.1 MKRN3 LGALS17A OR7E47P FTCDNL1 MUC5B HNRNPA1P7 TNF RPL23AP87 PLA2G4E SIGLEC11 CCDC192
NYAP2 GOLGA6L1 GRIFIN PINK1 KRT78 DEFB109A RP13-33H18.1 OR6C68 CYP4A26P NOL12 POLDIP2 BCRP1 RP11-474N8.9 RP11-100G15.12 LRCOL1 RP11-403I13.9 HOXA4 CTD-2313N18.7 CDIPTOSP RPL23AP1 MANEAL PLGLA SLC44A3-AS1 ACOT6 NPM1P23
FAM238A RP11-401E9.3 MRPS6P2 RP11-1281K21.2 HCG27 RPL23AP34 MUC22 HSFY2 RP11-213G2.1 SRD5A2 RP11-433C9.3 CT62 RP11-392E22.5 ATP13A5 PDE4DIPP4 HMGB1P35 SMIM2 RP11-1036E20.7 HLA-J RP3-391O22.3 SAA2-SAA4 RP11-15B24.3 RP11-274B21.13 DRC11L KIAA0040
ESRRAP2 FAM25BP TGFBR3L ERICH6 OR5BK1P CCDC196 SPTLC1P1 MED28P7 TRDC TPRG1 RCL1 ACSM4 HNRNPCP2 RP11-141C7.2 OR2A4 RP5-937E21.8 RP1-302G2.5 C3orf85 PPP1R2P1 TMEM61 RP11-343C2.7 GPS2 NUP210P3 AC018804.6 CH17-385C13.2
RP11-119D9.4 ATE1OSP CD48 KRT13 TMEM265 XX-FW81066F1.2 FAM25A NBPF7P CDR1 RP11-69H7.2 UGT1A6 RP11-697N18.3 HCG22 TAT AC016582.2 RP11-475I24.9 KRT6A RP11-472I20.5 CTD-2547E10.6 MISFA RASA4DP CCDC179 ZNF839P1 XXBAC-BPG181B23.6 HECW1
AC144568.4 BMS1P3 KRT4 RP11-885B4.2 TPBGL HMGN2P27 C4BPA ZBTB32 VPS11 CYP4F2 ENDOU DMBT1 BP-2171C21.2 REG3G CEP164P1 RP11-262H14.11 RPS21P4 PRYP3 AC005779.2 CTD-2285G11.1 RNASE2 IGKJ2 CRNN RP11-104G3.2 CTD-2207L17.1
RNF186 AP005242.1 RP11-506K19.1 AKR1C8 OR52H2P IQSEC3 SIGLEC22P LILRA4 REP15 PTCHD3P1 GET1P1 KRTAP5-2 PKD1L3 RP11-343C2.9 RP11-260N14.1 AC009120.3 RP11-84A14.6 LILRA3 AC010642.2 RP11-204M4.2 SAA4 RAB40AL RAB44 LINC00674 F11
DEFB109B RP11-123K3.4 PIGBOS1 GPR79P RNASE3 UGT2B10 PDZK1P1 OR7E126P RP11-403I13.4 MIPEPP3 GLUD1P2 PPP1R42 OR2A1 CCDC200 RP3-465N24.5 HNRNPCP3 MT1DP MEI4 SCEL SNX18P26 TMEM238L PRSS51 RP11-403P17.5 RFPL3S RP11-1221G12.2
RP11-17M15.2 RP11-508N22.9 HCAR2 FAM91A3P RP11-274B21.12 RP11-407P15.1 AC007389.1 MGAM2 NRN1L KRT6C RP11-368J21.3 RP11-382B18.5 RP11-553K23.2 OR6U2P RP11-106M3.2 RP11-323I15.3 TRPC5OS DPYS RP11-369J21.13 LGALS9C SEPTIN14P19 RP13-210D15.9 PRSS21 PGBD4P3 PFN1P3
ADAD2 RBBP4P2 KRT5 ZFP92 RP11-231P20.5 TEX12 RP4-614O4.11 RP11-795F19.5 PARP4P3 OR8T1P RP11-346J10.2 LY6G6E NUPR2 BPIFB9P CHRM1 C1QTNF9B RP11-402G3.5 BPIFB1 DEFB109D ANTXRL MRPL36 ALDH3B2 GOLGA8M AP002884.2 C20orf204
ACSM5P1 RP11-330M2.4 ERLEC1P1 MRPL35P3 FBXW10B PA2G4P4 GJA9 OR52V1P GS1-259H13.13 OSTN INHCAP CXorf49 CXorf49B H3P4 RBM8B FAM3D CTC-295J13.3 BMS1P21 ENPP7P4 TRGV5 UGT2B7 NR2E3 SPINK7 AQP2 LRRC37A11P
CCL3 CPO CTD-3088G3.8 RP11-353N4.5 TMED6 FAM90A26 ZNF705A SULT1A3 CTD-2666L21.1 SPDYE18 FAM187B2P ULK4P2 ANKRD18DP OR5BA1P KIZ AC090958.5 RP3-511B24.5 PFN1P4 TTC36 RP11-134G8.6 SYNJ2BP-COX16 AGAP10P ANKRD20A11P WEE2 GCSHP3
